Neoplasms, Experimental
Homo sapiens, DisGeNET, curated associations

UMLS: C0027659
Class: Neoplastic Process; Experimental Model of Disease

Associated genes (66):
- ERBB2 (erb-b2 receptor tyrosine kinase 2): score 0.31; CTD; 1 papers
- HIF1A (hypoxia inducible factor 1 subunit alpha): score 0.31; CTD; 1 papers
- SPP1 (secreted phosphoprotein 1): score 0.31; CTD; 1 papers
- VEGFA (vascular endothelial growth factor A): score 0.31; CTD; 3 papers
- TNFSF10 (TNF superfamily member 10): score 0.31; CTD; 2 papers
- ABL1 (ABL proto-oncogene 1, non-receptor tyrosine kinase): score 0.30; CTD; 1 papers
- AHR (aryl hydrocarbon receptor): score 0.30; CTD; 1 papers
- ARNT (aryl hydrocarbon receptor nuclear translocator): score 0.30; CTD; 1 papers
- AXL (AXL receptor tyrosine kinase): score 0.30; CTD; 1 papers
- CCND1 (cyclin D1): score 0.30; CTD; 1 papers
- BCR (BCR activator of RhoGEF and GTPase): score 0.30; CTD; 1 papers
- BRAF (B-Raf proto-oncogene, serine/threonine kinase): score 0.30; CTD; 1 papers
- BSG (basigin (Ok blood group)): score 0.30; CTD; 1 papers
- CDH1 (cadherin 1): score 0.30; CTD; 1 papers
- CDK4 (cyclin dependent kinase 4): score 0.30; CTD; 1 papers
- NQO1 (NAD(P)H quinone dehydrogenase 1): score 0.30; CTD; 2 papers
- ENO2 (enolase 2): score 0.30; CTD; 1 papers
- F2R (coagulation factor II thrombin receptor): score 0.30; CTD; 1 papers
- HGF (hepatocyte growth factor): score 0.30; CTD; 1 papers
- HRAS (HRas proto-oncogene, GTPase): score 0.30; CTD; 3 papers
- HRH2 (histamine receptor H2): score 0.30; CTD; 1 papers
- IFNB1 (interferon beta 1): score 0.30; CTD; 1 papers
- IFNG (interferon gamma): score 0.30; CTD; 1 papers
- IL2 (interleukin 2): score 0.30; CTD; 3 papers
- IL12A (interleukin 12A): score 0.30; CTD; 1 papers
- IL12B (interleukin 12B): score 0.30; CTD; 1 papers
- KIF11 (kinesin family member 11): score 0.30; CTD; 1 papers
- KRAS (KRas proto-oncogene, GTPase): score 0.30; CTD; 5 papers
- LECT2 (leukocyte cell derived chemotaxin 2): score 0.30; CTD; 1 papers
- NRAS (NRAS proto-oncogene, GTPase): score 0.30; CTD; 1 papers
- PCNA (proliferating cell nuclear antigen): score 0.30; CTD; 1 papers
- MAPK7 (mitogen-activated protein kinase 7): score 0.30; CTD; 1 papers
- PRNP (prion protein (Kanno blood group)): score 0.30; CTD; 1 papers
- RB1 (RB transcriptional corepressor 1): score 0.30; CTD; 1 papers
- RELA (RELA proto-oncogene, NF-kB subunit): score 0.30; CTD; 1 papers
- SPARC (secreted protein acidic and cysteine rich): score 0.30; CTD; 1 papers
- STAT3 (signal transducer and activator of transcription 3): score 0.30; CTD; 1 papers
- STIM1 (stromal interaction molecule 1): score 0.30; CTD; 1 papers
- TNF (tumor necrosis factor): score 0.30; CTD; 3 papers
- TXN (thioredoxin): score 0.30; CTD; 1 papers
- URI1 (URI1 prefoldin like chaperone): score 0.30; CTD; 1 papers
- TOB1 (transducer of ERBB2, 1): score 0.30; CTD; 1 papers
- ARL6IP5 (ARF like GTPase 6 interacting protein 5): score 0.30; CTD; 1 papers
- PUF60 (poly(U) binding splicing factor 60): score 0.30; CTD; 1 papers
- POLR1H (RNA polymerase I subunit H): score 0.30; CTD; 1 papers
- ERGIC3 (ERGIC and golgi 3): score 0.30; CTD; 1 papers
- MIR143 (microRNA 143): score 0.30; CTD; 2 papers
- MIR34B (microRNA 34b): score 0.30; CTD; 1 papers
- MIR337 (microRNA 337): score 0.30; CTD; 1 papers
- MIR369 (microRNA 369): score 0.30; CTD; 1 papers
- MIR370 (microRNA 370): score 0.30; CTD; 1 papers
- MIR379 (microRNA 379): score 0.30; CTD; 1 papers
- MIR381 (microRNA 381): score 0.30; CTD; 1 papers
- MIR382 (microRNA 382): score 0.30; CTD; 1 papers
- MIR433 (microRNA 433): score 0.30; CTD; 1 papers
- MIR431 (microRNA 431): score 0.30; CTD; 1 papers
- MIR376B (microRNA 376b): score 0.30; CTD; 1 papers
- MIR485 (microRNA 485): score 0.30; CTD; 1 papers
- MIR495 (microRNA 495): score 0.30; CTD; 1 papers
- MIR506 (microRNA 506): score 0.30; CTD; 1 papers
- MIR487B (microRNA 487b): score 0.30; CTD; 1 papers
- MIR654 (microRNA 654): score 0.30; CTD; 1 papers
- MIR758 (microRNA 758): score 0.30; CTD; 1 papers
- MIR770 (microRNA 770): score 0.30; CTD; 1 papers
- MIR300 (microRNA 300): score 0.30; CTD; 1 papers
- MIR1193 (microRNA 1193): score 0.30; CTD; 1 papers
